Gene list: glp1r
Organism: Homo sapiens
Source: Harmonizome dataset GeneRIF Biological Term Annotations
Set type: biological term
Association: gene-biological term associations from literature-supported statements describing functions of genes
Measurement: association by literature curation
glucagon-like peptide 1 receptor.  (NCBI Entrez Gene Database, 2740)

Genes (15):
ADCY8, AGRP, ARRB2, CAV1, GCG, GIP, GIPR, GLP1R, GRK2, HTR2A, NPY5R, PDX1, SOCS3, STAT3, TCF7L2
